GO term: transcription by RNA polymerase I
Species: Candidozyma auris
Database: Gene Ontology annotations
Description: The synthesis of RNA from a DNA template by RNA polymerase I (RNAP I), originating at an RNAP I promoter.
Identifier: GO:0006360
Synonyms: transcription from Pol I promoter; transcription from RNA polymerase I promoter
Parent terms: is a DNA-templated transcription
Child terms with annotated genes: transcription initiation at RNA polymerase I promoter (4)
Aspect: biological process
Evidence codes: IEA electronic annotation

Genes annotated directly (2):
- B9J08_005480: acts upstream of or within, IEA
- B9J08_004035: acts upstream of or within, IEA

Further genes annotated to more specific terms (4):
B9J08_001007, B9J08_001354, B9J08_003087, B9J08_003990
